Organism: Danio rerio
Source: Alliance of Genome Resources disease annotations
Evidence codes: IEA electronic annotation

Associated genes (1):
- ccdc62 (coiled-coil domain containing 62): implicated via orthology, IEA based on CCDC62 (Hsa)

Disease: spermatogenic failure 67
A spermatogenic failure characterized by globozoospermia that has material basis in homozygous mutation in the CCDC62 gene on chromosome 12q24.31.
Identifier: DOID:0070566
Synonyms: SPGF67
Parent terms: is a autosomal recessive disease; is a male infertility due to globozoospermia
